Gene list: PS(20:3(8Z,11Z,14Z)/20:3(8Z,11Z,14Z))
Species: Homo sapiens
Database: Harmonizome dataset HMDB Metabolites of Enzymes
Link: http://www.hmdb.ca/metabolites/HMDB12426
Set type: metabolite
Association: protein-metabolite associations by manual literature curation
Measurement: association by literature curation

Genes (39):
- PLA1A (phospholipase A1 member A)
- FNBP1 (formin binding protein 1)
- PRKCA (protein kinase C alpha)
- CAVIN2 (caveolae associated protein 2)
- PLSCR4 (phospholipid scramblase 4)
- ATRX (ATRX chromatin remodeler)
- SERINC4 (serine incorporator 4)
- CPNE6 (copine 6)
- SERINC1 (serine incorporator 1)
- CAVIN3 (caveolae associated protein 3)
- MFGE8 (milk fat globule EGF and factor V/VIII domain containing)
- SCIN (scinderin)
- INPPL1 (inositol polyphosphate phosphatase like 1)
- ATP8A1 (ATPase phospholipid transporting 8A1)
- SMPD4 (sphingomyelin phosphodiesterase 4)
- ANXA9 (annexin A9)
- PLSCR2 (phospholipid scramblase 2)
- CPNE1 (copine 1)
- PLA2G10 (phospholipase A2 group X)
- DGKB (diacylglycerol kinase beta)
- DGKD (diacylglycerol kinase delta)
- SMPD3 (sphingomyelin phosphodiesterase 3)
- PTDSS2 (phosphatidylserine synthase 2)
- SERINC5 (serine incorporator 5)
- PIK3C2A (phosphatidylinositol-4-phosphate 3-kinase catalytic subunit type 2 alpha)
- DGKA (diacylglycerol kinase alpha)
- PLCD3 (phospholipase C delta 3)
- PLSCR1 (phospholipid scramblase 1)
- PISD (phosphatidylserine decarboxylase)
- FNBP1L (formin binding protein 1 like)
- CXCL16 (C-X-C motif chemokine ligand 16)
- MOGAT2 (monoacylglycerol O-acyltransferase 2)
- PLSCR5 (phospholipid scramblase family member 5)
- DGKG (diacylglycerol kinase gamma)
- PTDSS1 (phosphatidylserine synthase 1)
- JMJD6 (jumonji domain containing 6, arginine demethylase and lysine hydroxylase)
- SCARB1 (scavenger receptor class B member 1)
- TRIP10 (thyroid hormone receptor interactor 10)
- PLSCR3 (phospholipid scramblase 3)
